# Joubert syndrome 24

Organism: Homo sapiens
Source: Rat Genome Database disease ontology annotations
Evidence codes: IAGP association of genotype and phenotype

A Joubert syndrome characterized by delayed psychomotor development and molar tooth sign on brain MRI that has material basis in homozygous mutation in the TCTN2 gene on chromosome 12q24.

Genes annotated directly (1):
- TCTN2 (tectonic family member 2): IAGP from ClinVar; IAGP from OMIM; IAGP from ClinVar PMID:16199547; 6 more

Identifier: DOID:0110993
Synonyms: JBTS24
Parent terms: is a Joubert syndrome
